PMC3571914-1471-2407-12-260-S3.pdf-16-HOXA13 HOXA13
Homo sapiens, Enrichr library Rummagene transcription factors

Study: PMC3571914
Set type: gene sets mined from supplementary tables of open-access papers
Resource: https://rummagene.com/

Genes (38):
- AJUBA (ajuba LIM protein)
- ANXA3 (annexin A3)
- ARHGAP4 (Rho GTPase activating protein 4)
- BAMBI (BMP and activin membrane bound inhibitor)
- BIK (BCL2 interacting killer)
- DDX3Y (DEAD-box helicase 3 Y-linked)
- DEFA5 (defensin alpha 5)
- FLRT3 (fibronectin leucine rich transmembrane protein 3)
- FRMD5 (FERM domain containing 5)
- HSD17B1 (hydroxysteroid 17-beta dehydrogenase 1)
- IGF2BP3 (insulin like growth factor 2 mRNA binding protein 3)
- IL23A (interleukin 23 subunit alpha)
- KLK10 (kallikrein related peptidase 10)
- KLK11 (kallikrein related peptidase 11)
- KLK8 (kallikrein related peptidase 8)
- KRT6A (keratin 6A)
- KRT6B (keratin 6B)
- KRT6C (keratin 6C)
- NFE2 (nuclear factor, erythroid 2)
- NT5DC2 (5'-nucleotidase domain containing 2)
- RGL3 (ral guanine nucleotide dissociation stimulator like 3)
- RPL22L1 (ribosomal protein L22 like 1)
- RPS4X (ribosomal protein S4 X-linked)
- RTKN2 (rhotekin 2)
- SERPINB5 (serpin family B member 5)
- SKAP1 (src kinase associated phosphoprotein 1)
- SLC4A11 (solute carrier family 4 member 11)
- SLC6A14 (solute carrier family 6 member 14)
- SLPI (secretory leukocyte peptidase inhibitor)
- SNTB1 (syntrophin beta 1)
- SP5 (Sp5 transcription factor)
- TESC (tescalcin)
- TMPRSS3 (transmembrane serine protease 3)
- TNFRSF11B (TNF receptor superfamily member 11b)
- TNS4 (tensin 4)
- TRIM29 (tripartite motif containing 29)
- TRIP6 (thyroid hormone receptor interactor 6)
- ZNF185 (zinc finger protein 185 with LIM domain)
